Gene list: NCIH1963 LUNG
Species: Homo sapiens
Database: Enrichr library Cancer Cell Line Encyclopedia
Set type: genes highly expressed in a cancer cell line relative to other lines
Resource: https://portals.broadinstitute.org/ccle/home

Genes (335):
SEPTIN3, ACAA2, ACTL6B, ADGRV1, ADPRHL1, AMBN, AMN1, ANKRD18A, AP3B2, ARHGEF26, ARHGEF26-AS1, ARHGEF7, ARK2C, ARMCX4, ASCL1, ASPDH, ASTN1, ASXL3, ATP4B, ATP6V1G2, BCO1, BMP8B, BPIFC, BRSK2, BSN,
BTBD17, C17orf100, C6orf147, CACNA1A, CACNA1B, CACNA1E, CAP1, CBLN1, CCDC171, CCDC177, CCDC178, CCDC181, CCP110, CDH8, CDK5R1, CDKN2B-AS1, CELF3, CELF4, CELF5, CER1, CFAP298, CHGA, CHRNA9, CKM, CLDN9,
CMIP, CNGB1, CNKSR2, COL9A2, CRABP1, CRHBP, CRMP1, CTIF, CTNNA2, CTNND2, CTXN1, DACH1, DCX, DGKB, DLL1, DLL3, DLX1, DLX5, DLX6, DMRT2, DOK6, DPF1, DPP6, DPYSL5, DTNA,
DUSP26, DYNC1I1, EGFEM1P, ELAC1, ELAVL1, ELAVL3, ELAVL4, ENHO, ENOX2, EPC2, EPHA10, ESCO1, EXO5, EXOC3L1, EYA1, FAM167A-AS1, FECH, FGF14, FLJ22184, FNDC5, FUT9, FXYD6, FZD9, GAD2, GADD45G,
GALNT16, GALR1, GATAD2B, GCK, GDAP1L1, GDI1, GHRH, GLT1D1, GNAO1, GNG3, GNG4, GNG8, GNGT1, GPRASP1, GRIA2, GRIK5, GRIP1, GRM7, HAUS1, HCN3, HDHD2, HPCAL4, HRH3, HSDL1, IER3IP1,
IGSF1, ILDR2, INSM1, INSM2, IRX1, ISL1, JMJD6, JPH4, KCNA1, KCNC1, KCNH3, KCNT2, KIAA0319, KIAA1210, KIF1A, KIF5C, KLHL14, KSR2, LGALS14, LHFPL3, LHFPL4, LINC00626, LINC01122, LOC100129794, LOC100505797,
LOC100506083, LOC100506128, LOC100507194, LOC100507218, LOC100507353, LOC100507534, LOC283404, LOC283481, LOC340544, LOC386597, LOC645321, LOC645722, LOC728392, LRCH2, LRCH3, LRRC75A, MAP6, MAPK8IP2, MAST1, MATCAP1, MBD1, MBD2, MBNL3, MCF2L2, MDH1B,
MEGF11, MELTF-AS1, MEOX2, MFSD2A, MIAT, MIB1, MICAL2, MIR3682, MIR7-3HG, MORN3, MS4A8, MTCL3, MTURN, MYCL, MYOM2, NACAD, NALCN, NALF1, NDRG4, NECAB2, NELL1, NETO1, NLGN4Y, NOL4, NPM2,
NR2F1, OLA1, ONECUT1, ONECUT2, PAK3, PAK5, PAQR3, PCDHA2, PCP4, PCSK1, PDE1A, PDZD4, PENK, PFKFB2, PHF21B, PIPOX, PLD5, POLI, POU4F1, PPEF1, PPIE, PPT1, PVALB, RAB39A, RAB40A,
RAB9B, RALYL, RBM26-AS1, RBM8A, RIMBP2, RIPPLY2, RIT2, RLF, RNF138, RNF183, ROCK1, RPRD1A, RPS6KA6, RTN1, RTTN, RUNX1T1, S100Z, SAXO6, SBK1, SCAMP5, SCG3, SCN3B, SH3GL2, SHC2, SHD,
SIM1, SIX3, SLC12A1, SLC25A14, SLC25A53, SLC32A1, SLC35F4, SLITRK1, SLITRK4, SMAD4, SMAD9, SMAP2, SMTNL2, SNAP91, SNRPD1, SNTG2, SOX1, SPMIP6, SRRM4, ST18, ST6GAL2, ST8SIA3, ST8SIA5, STMN4, STUM,
STXBP5L, SYN1, SYT4, SYTL5, TAGLN3, TAL2, TBX5, TCEAL2, TCP10L, TERF2IP, THAP2, TMCO2, TMEM108, TMEM121B, TMEM130, TMEM132D, TMEM151B, TMEM31, TMEM35A, TMEM74, TMPRSS6, TPGS2, TPPP3, TRH, TRIM46,
TRIT1, TTBK1, TTC9B, TTTY15, UNC80, UPF3A, VAT1L, WDR17, XK, ZBTB8B, ZCCHC18, ZDHHC1, ZFAT, ZFHX2, ZFP14, ZFP69, ZFP69B, ZIC3, ZIC5, ZMAT4, ZMPSTE24, ZNF154, ZNF236, ZNF24, ZNF271P,
ZNF287, ZNF397, ZNF483, ZNF594, ZNF620, ZNF684, ZNF713, ZNF793, ZNF821, ZSCAN30
